glucose transmembrane transporter activity (GO:0005355)
Homo sapiens, miEAA, GO Annotations indirect mature

microRNAs (333):
hsa-let-7e-5p, hsa-miR-103a-3p, hsa-miR-106a-5p, hsa-miR-106b-5p, hsa-miR-107, hsa-miR-10a-5p, hsa-miR-10b-5p, hsa-miR-1179, hsa-miR-1182, hsa-miR-1200, hsa-miR-122-5p, hsa-miR-1224-3p, hsa-miR-1225-3p, hsa-miR-1226-5p, hsa-miR-1227-3p, hsa-miR-1247-3p, hsa-miR-1249-5p, hsa-miR-1255a, hsa-miR-1255b-5p, hsa-miR-1260a, hsa-miR-1260b, hsa-miR-1262, hsa-miR-1264, hsa-miR-1266-3p, hsa-miR-1273h-5p,
hsa-miR-1277-5p, hsa-miR-1286, hsa-miR-129-5p, hsa-miR-1291, hsa-miR-1296-5p, hsa-miR-1304-5p, hsa-miR-1307-3p, hsa-miR-132-3p, hsa-miR-1321, hsa-miR-140-3p, hsa-miR-143-3p, hsa-miR-143-5p, hsa-miR-147a, hsa-miR-148a-3p, hsa-miR-148b-3p, hsa-miR-149-3p, hsa-miR-149-5p, hsa-miR-150-5p, hsa-miR-1538, hsa-miR-1587, hsa-miR-15a-5p, hsa-miR-15b-5p, hsa-miR-16-5p, hsa-miR-17-5p, hsa-miR-181b-2-3p,
hsa-miR-181b-3p, hsa-miR-1827, hsa-miR-183-5p, hsa-miR-188-3p, hsa-miR-190a-3p, hsa-miR-1914-3p, hsa-miR-1914-5p, hsa-miR-195-5p, hsa-miR-208a-5p, hsa-miR-208b-5p, hsa-miR-2113, hsa-miR-214-5p, hsa-miR-215-3p, hsa-miR-22-3p, hsa-miR-223-3p, hsa-miR-223-5p, hsa-miR-24-3p, hsa-miR-26b-5p, hsa-miR-2909, hsa-miR-29a-3p, hsa-miR-29b-3p, hsa-miR-29c-3p, hsa-miR-3064-5p, hsa-miR-30b-3p, hsa-miR-30c-1-3p,
hsa-miR-30c-2-3p, hsa-miR-3121-5p, hsa-miR-3135a, hsa-miR-3135b, hsa-miR-3149, hsa-miR-3153, hsa-miR-3154, hsa-miR-3156-3p, hsa-miR-3157-5p, hsa-miR-3184-3p, hsa-miR-3184-5p, hsa-miR-3192-5p, hsa-miR-3199, hsa-miR-320a-3p, hsa-miR-324-3p, hsa-miR-335-5p, hsa-miR-33a-3p, hsa-miR-34a-5p, hsa-miR-3529-5p, hsa-miR-3606-3p, hsa-miR-3620-5p, hsa-miR-3622a-3p, hsa-miR-3622b-3p, hsa-miR-3650, hsa-miR-3652,
hsa-miR-365a-3p, hsa-miR-365a-5p, hsa-miR-365b-3p, hsa-miR-365b-5p, hsa-miR-3664-3p, hsa-miR-3665, hsa-miR-3672, hsa-miR-3674, hsa-miR-3689a-3p, hsa-miR-3689b-3p, hsa-miR-3689c, hsa-miR-3689d, hsa-miR-373-3p, hsa-miR-379-5p, hsa-miR-383-3p, hsa-miR-3907, hsa-miR-3914, hsa-miR-3929, hsa-miR-3943, hsa-miR-423-5p, hsa-miR-424-5p, hsa-miR-4251, hsa-miR-4258, hsa-miR-4267, hsa-miR-4268,
hsa-miR-4269, hsa-miR-4302, hsa-miR-4307, hsa-miR-4310, hsa-miR-4323, hsa-miR-4324, hsa-miR-4326, hsa-miR-4329, hsa-miR-4420, hsa-miR-4430, hsa-miR-4433a-3p, hsa-miR-4434, hsa-miR-4436a, hsa-miR-4438, hsa-miR-4446-5p, hsa-miR-4448, hsa-miR-4451, hsa-miR-4464, hsa-miR-4478, hsa-miR-4492, hsa-miR-4498, hsa-miR-4499, hsa-miR-4505, hsa-miR-4510, hsa-miR-4516,
hsa-miR-4524a-3p, hsa-miR-4524a-5p, hsa-miR-4524b-5p, hsa-miR-4531, hsa-miR-4638-5p, hsa-miR-4641, hsa-miR-4643, hsa-miR-4649-3p, hsa-miR-4650-3p, hsa-miR-4654, hsa-miR-4656, hsa-miR-466, hsa-miR-4662a-5p, hsa-miR-4675, hsa-miR-4691-3p, hsa-miR-4695-5p, hsa-miR-4701-5p, hsa-miR-4708-5p, hsa-miR-4709-3p, hsa-miR-4711-5p, hsa-miR-4715-3p, hsa-miR-4722-5p, hsa-miR-4728-5p, hsa-miR-4738-3p, hsa-miR-4739,
hsa-miR-4740-3p, hsa-miR-4741, hsa-miR-4742-3p, hsa-miR-4745-3p, hsa-miR-4747-3p, hsa-miR-4748, hsa-miR-4756-5p, hsa-miR-4768-3p, hsa-miR-4769-5p, hsa-miR-4770, hsa-miR-4778-3p, hsa-miR-4789-3p, hsa-miR-4790-3p, hsa-miR-484, hsa-miR-485-5p, hsa-miR-490-5p, hsa-miR-497-5p, hsa-miR-498-5p, hsa-miR-5000-3p, hsa-miR-5001-5p, hsa-miR-5008-3p, hsa-miR-500a-5p, hsa-miR-500b-3p, hsa-miR-501-3p, hsa-miR-5010-3p,
hsa-miR-5011-5p, hsa-miR-502-3p, hsa-miR-503-5p, hsa-miR-504-3p, hsa-miR-5087, hsa-miR-5089-5p, hsa-miR-510-3p, hsa-miR-510-5p, hsa-miR-511-3p, hsa-miR-512-5p, hsa-miR-5187-5p, hsa-miR-5189-3p, hsa-miR-5194, hsa-miR-539-5p, hsa-miR-544b, hsa-miR-548ac, hsa-miR-548as-3p, hsa-miR-548bb-3p, hsa-miR-548d-3p, hsa-miR-548h-3p, hsa-miR-548m, hsa-miR-548z, hsa-miR-5584-5p, hsa-miR-5586-5p, hsa-miR-5587-3p,
hsa-miR-562, hsa-miR-5681a, hsa-miR-5691, hsa-miR-5693, hsa-miR-5698, hsa-miR-5703, hsa-miR-574-5p, hsa-miR-576-3p, hsa-miR-5787, hsa-miR-593-5p, hsa-miR-606, hsa-miR-6077, hsa-miR-6088, hsa-miR-6127, hsa-miR-6129, hsa-miR-6130, hsa-miR-6133, hsa-miR-619-5p, hsa-miR-646, hsa-miR-649, hsa-miR-6499-3p, hsa-miR-6504-3p, hsa-miR-6504-5p, hsa-miR-6506-5p, hsa-miR-6514-3p,
hsa-miR-6514-5p, hsa-miR-6515-5p, hsa-miR-653-3p, hsa-miR-657, hsa-miR-665, hsa-miR-670-3p, hsa-miR-6715b-5p, hsa-miR-6728-5p, hsa-miR-6733-3p, hsa-miR-6733-5p, hsa-miR-6734-5p, hsa-miR-6737-3p, hsa-miR-6738-5p, hsa-miR-6739-5p, hsa-miR-6740-3p, hsa-miR-6741-3p, hsa-miR-6760-5p, hsa-miR-6761-5p, hsa-miR-6765-3p, hsa-miR-6769a-3p, hsa-miR-6771-3p, hsa-miR-6772-3p, hsa-miR-6773-3p, hsa-miR-6778-3p, hsa-miR-6779-5p,
hsa-miR-6780a-5p, hsa-miR-6782-5p, hsa-miR-6785-5p, hsa-miR-6788-5p, hsa-miR-6797-5p, hsa-miR-6799-5p, hsa-miR-6802-5p, hsa-miR-6805-3p, hsa-miR-6807-5p, hsa-miR-6808-5p, hsa-miR-6811-3p, hsa-miR-6812-3p, hsa-miR-6815-5p, hsa-miR-6818-5p, hsa-miR-6821-5p, hsa-miR-6829-5p, hsa-miR-6834-5p, hsa-miR-6835-3p, hsa-miR-6838-5p, hsa-miR-6842-3p, hsa-miR-6847-3p, hsa-miR-6851-5p, hsa-miR-6853-5p, hsa-miR-6857-3p, hsa-miR-6864-3p,
hsa-miR-6865-5p, hsa-miR-6867-5p, hsa-miR-6870-3p, hsa-miR-6873-5p, hsa-miR-6879-3p, hsa-miR-6880-5p, hsa-miR-6882-3p, hsa-miR-6883-5p, hsa-miR-6884-5p, hsa-miR-6890-3p, hsa-miR-6893-5p, hsa-miR-7106-5p, hsa-miR-7151-3p, hsa-miR-7157-3p, hsa-miR-7157-5p, hsa-miR-7160-5p, hsa-miR-7515, hsa-miR-762, hsa-miR-766-5p, hsa-miR-767-5p, hsa-miR-7977, hsa-miR-8052, hsa-miR-873-3p, hsa-miR-873-5p, hsa-miR-887-5p,
hsa-miR-891a-3p, hsa-miR-892c-5p, hsa-miR-9-5p, hsa-miR-92a-1-5p, hsa-miR-92a-3p, hsa-miR-93-5p, hsa-miR-940, hsa-miR-98-5p
